# SOX4 (SRY-box transcription factor 4)

Organism: Homo sapiens
Source: ChEA3 tissue library, pancreas
Content: genes co-expressed with the factor in samples of this tissue

Co-expressed genes (300):
PCDHB5, CDH6, AMOT, CDH2, LRIG3, FLRT3, IGF2BP1, FLRT2, FZD5, KDM5B, FAT3, TRIM71, AC104131.1, LIN28B, C5, SP8, HEPH, PLSCR5, LAPTM4B, FBN3, APOE, PCDHB2, CGA, ANGPT2, FREM2,
KCNH5, HNF4A, COL4A6, SALL4, ADAMTS9, GUCY1A2, DIPK2A, TRIM24, ZNF48, LAMA1, EXOC7, DSC2, TEAD2, SELENOP, SNCAIP, BTN1A1, PLA2G12B, PXDN, OR4K8P, FOXA1, GPRC5C, NR6A1, SERINC5, GTF2IP4, FRAS1,
UNC93A, SEMA6A, NCAPD2P1, DBN1, MEX3A, SOX11, ARID3A, HIC2, DNMT3A, TMEM144, MAGED4B, PGAM1P9, CBX2, OTX2, DPY19L3, PABPC4L, RPS3AP42, CGN, NUAK1, CCDC8, TUBB3, DNAJC22, ARHGAP42, ADGRA3, GATA6,
MARCHF11, PLEKHA8, ENC1, ARL5B, TYRO3, ACVR2B, AKR1D1, NNAT, VIL1, TLE1, IPO5P1, DCHS1, LAMB1, NPY1R, CNTNAP4, SPRING1, TP53INP1, PRTG, ZNF286A, DCAF12L2, RAB11FIP4, LYPD6B, HTR1E, BMP2, LRRN1,
SERPINH1, LDHB, CLDN19, VWCE, ARHGAP42P2, ADGRL3, NINL, FIGNL2, PGA5, CD276, PCDHGB4, FGD6, CASK, TMTC4, GASK1B, AMHR2, COL4A5, GPR161, IGDCC4, JAG1, ENAH, VCAN, GATA4, COL26A1, SNX19P1,
CLCA1, KDM6A, ACSS3, GRIP1, CTD-2005D20.1, TSPAN6, NLGN4X, ISX, TBC1D16, FZD7, KRTAP9-9, SBK1, TUBB2B, PPP1R3A, SLC2A3, TBL1XR1, HABP2, RP11-366M4.19, TMEM200C, SKIL, ADAMTS7, CCNJ, FN1, LRP6, KIF26B,
RHOU, ZNF560, KALRN, SPMIP5, CRACD, APOA2, LYPD1, GLDC, PLCL1, CLDN6, IGSF3, HAO2, TET1, TGIF2, LIN28A, RELN, CDKN2B, DPYSL3, MARCKSL1, TLN2, PCDHGA11, PCDHA10, ARID3B, DSP, VTN,
ZNF532, H3C6, MICOS10P4, SPHK2, PGA4, ADAMTS16, SALL1, HUNK, CCDC141, PGM2L1, CEMIP2, ZFP42, RAD1P2, PTPRG, LYPD6, AFDN, TRIL, CPXM1, MTTP, CTD-2265D6.2, NPY5R, ST8SIA2, RP11-415I12.2, CAVIN4, SCUBE3,
LLGL1, HYCC1, H3C12, BMF, P3H1, FARP1, KEL, CKAP4, GREB1, EPHA6, TIA1, HMGB1P38, SYTL5, APOA1, CTNND2, RNF152, F2, NMRK2, FNBP1L, SH3PXD2B, F11R, NREP, N4BP2, PROM1, SSBP3,
USP22, GLYATL1P4, TBX20, AC243790.1, APOC1, COL25A1, SMO, SMLR1, BNIP3P9, CADM4, ADAMTS19, B3GALT1, SHF, DUSP5, EGFLAM, PLCG1, CTNNB1, UBTD2, ADGRL2, GCNT1, MACROH2A2, UBTFL1, CPN1, ELAVL2, OCLN,
GFRA1, EPHB4, EPHB6, QPRT, OR4K7P, NCK2, CAMSAP3, CRISPLD1, PROX1, PLPPR3, IGDCC3, WEE1, GPR50, MEX3D, SRY, SPTBN1, BCL7A, APOB, MMP15, RBM46, PPFIBP2, MEGF10, MEX3B, BDH2, TRABD2B,
RNF122, HPX, FGFR2, NRAP, ATXN7L3, TNFRSF10B, PTPRD, NEUROG3, AC012078.2, MYL3, PCMTD1P2, APAF1, SPTAN1, ZNF608, CXADR, MDGA2, ROR2, DCAF12L1, COL2A1, LRRN4, RP5-961K14.1, AGPAT4, MSANTD3-TMEFF1, GPC2, ZNF730
